neural precursor cell proliferation
Mus musculus, miEAA, miRPathDB GO Biological process mature

microRNAs (5):
mmu-miR-1946b, mmu-miR-3080-3p, mmu-miR-3092-3p, mmu-miR-511-5p, mmu-miR-532-5p
